PMC1236700__F2
Homo sapiens, Harmonizome dataset PFOCR Pathway Figure Associations 2023

Regulation of the extrinsic pathway by Hsps (Pathway Figure Optical Character Recognition, )

Study: PMC1236700
Link: https://pfocr.wikipathways.org/figures/PMC1236700__F2.html
Set type: pathway

Genes (13):
- BAD (BCL2 associated agonist of cell death)
- BAX (BCL2 associated X, apoptosis regulator)
- BCL2 (BCL2 apoptosis regulator)
- BID (BH3 interacting domain death agonist)
- BMF (Bcl2 modifying factor)
- CDC37 (cell division cycle 37, HSP90 cochaperone)
- DAXX (death domain associated protein)
- FADD (Fas associated via death domain)
- FAS (Fas cell surface death receptor)
- TNF (tumor necrosis factor)
- TRADD (TNFRSF1A associated via death domain)
- TRAF1 (TNF receptor associated factor 1)
- TRAF2 (TNF receptor associated factor 2)
